GO term: catenin-TCF7L2 complex
Species: Gallus gallus
Database: Gene Ontology annotations
Description: A protein complex that contains a catenin and TCF7L2 (TCF4), binds to the TCF DNA motif within a promoter element, and is involved in the regulation of WNT target gene transcription.
Identifier: GO:0071664
Synonyms: catenin-TCF4 complex
Parent terms: is a nuclear protein-containing complex
Child terms with annotated genes: beta-catenin-TCF7L2 complex (3); gamma-catenin-TCF7L2 complex (1)
Aspect: cellular component
Evidence codes: IBA biological aspect of ancestor

Genes annotated directly (1):
- TCF7L2 (transcription factor 7-like 2 (T-cell specific, HMG-box)): part of, IBA

Further genes annotated to more specific terms (3):
- JUP (junction plakoglobin)
- A0A8V0YCN1
- CTNNB1 (catenin beta 1)
